InterPro Predicted Protein Domain Annotations
Organism: Homo sapiens
Source: Harmonizome
Protein domains predicted for gene products based on sequence similarity to known domain signatures

ARID3A, ARID3B, ARID3C (REKLES domain)
CCT7 (T-complex protein 1, eta subunit)
GATA2 (Transcription factor GATA-2)
PGLYRP1, PGLYRP2, PGLYRP3, PGLYRP4 (Peptidoglycan recognition protein)
KRTDAP (Keratinocyte differentiation-associated protein)
ZFYVE16, ZFYVE9 (Zinc finger, FYVE-type, endofin)
TIMP4 (Tissue inhibitor of metalloprotease 4)
OPA3 (Optic atrophy 3-like)
UBA1, UBA2, UBA3, UBA7 (Ubiquitin-activating enzyme, E1, active site)
CSTF2, CSTF2T (Transcription termination and cleavage factor C-terminal domain)
CHM, CHML, GDI1, GDI2 (GDP dissociation inhibitor)
CAND1, CAND2 (TATA-binding protein interacting (TIP20))
RAD54L (Rad54, N-terminal)
JAK1, JAK2, JAK3, TYK2 (Tyrosine-protein kinase, non-receptor Jak/Tyk2)
MFAP1 (Micro-fibrillar-associated protein 1, C-terminal)
POLB, POLL (DNA polymerase family X, beta-like)
POSTN, TGFBI (TGF beta-induced protein bIGH3/osteoblast-specific factor 2)
RPS6KB1, RPS6KB2 (Ribosomal protein S6 kinase)
NXF1, NXF2 (TAP C-terminal (TAP-C) domain)
PIGS (Phosphatidylinositol-glycan biosynthesis class S protein)
TMTC1, TMTC2, TMTC3, TMTC4 (Domain of unknown function DUF1736)
KCNMB1, KCNMB2, KCNMB3, KCNMB4 (Potassium channel, calcium-activated, BK, beta subunit)
GSS (Glutathione synthase, substrate-binding, eukaryotic)
ITPA (Inosine triphosphate pyrophosphatase)
UBE3D (Ubiquitin-conjugating enzyme E2-binding protein)
SERINC1, SERINC2, SERINC3, SERINC4, SERINC5 (Serine incorporator/TMS membrane protein)
NOSIP (Nitric oxide synthase-interacting)
SLC19A4P, SLC19A1, SLC19A2, SLC19A3 (Reduced folate carrier)
XCL1, XCL2 (C chemokine ligand 1)
RPL8 (Ribosomal protein L2, conserved site)
